Set: GOBP_POSITIVE_REGULATION_OF_STEM_CELL_DIFFERENTIATION
Species: Homo sapiens
Database: MSigDB 2026.2.Hs, GO biological process
Description: positive regulation of stem cell differentiation
Exact source: GO:2000738

Members (19):
- RBM24 (RNA binding motif protein 24)
- PTN (pleiotrophin)
- TBX5 (T-box transcription factor 5)
- LTBP3 (latent transforming growth factor beta binding protein 3)
- SOX6 (SRY-box transcription factor 6)
- SP7 (Sp7 transcription factor)
- DHX36 (DEAH-box helicase 36)
- TGFB2 (transforming growth factor beta 2)
- FOXC1 (forkhead box C1)
- NKX2-5 (NK2 homeobox 5)
- TCF15 (transcription factor 15)
- HOXB4 (homeobox B4)
- MTCH2 (mitochondrial carrier 2)
- NR5A2 (nuclear receptor subfamily 5 group A member 2)
- SOX9 (SRY-box transcription factor 9)
- SIRT6 (sirtuin 6)
- SOX5 (SRY-box transcription factor 5)
- NUDT21 (nudix hydrolase 21)
- NR6A1 (nuclear receptor subfamily 6 group A member 1)
